neurodevelopmental disorder with severe motor impairment, absent language, cerebral hypomyelination, and brain atrophy
Homo sapiens, GenCC gene-disease validity submissions

Identifier: MONDO:0859266

Genes (1):
- TAF8 (TATA-box binding protein associated factor 8): limited (autosomal recessive, Ambry Genetics); strong (autosomal recessive, Labcorp Genetics (formerly Invitae)) PMID:244006 PMID:35759269; strong (autosomal recessive, PanelApp Australia) PMID:29648665 PMID:35759269; moderate (autosomal recessive, G2P) PMID:35759269
